# hereditary spastic paraplegia 18

Organism: Homo sapiens
Source: GenCC gene-disease validity submissions

Genes (1):
- ERLIN2 (ER lipid raft associated 2): moderate (autosomal recessive, Ambry Genetics); definitive (autosomal recessive, ClinGen) PMID:21330303 PMID:21796390; limited (autosomal dominant, ClinGen) PMID:29528531 PMID:32042907; strong (autosomal recessive, Labcorp Genetics (formerly Invitae)) PMID:21330303 PMID:23109145; 1 more

Identifier: MONDO:0012639
